# regulation of protein localization to nucleus

Organism: Caenorhabditis elegans
Source: Gene Ontology annotations
Aspect: biological process
Evidence codes: IGI genetic interaction

Any process that modulates the frequency, rate or extent of protein localization to nucleus.

Genes annotated directly (2):
- kgb-1 (GLH-binding kinase 1): involved in, IGI with vhp-1 (happens during WBls:0000041; occurs in epithelial cell; has input daf-16) PMID:22554143
- vhp-1 (Tyrosine-protein phosphatase vhp-1;protein-tyrosine-phosphatase): involved in, IGI with kgb-1 (happens during WBls:0000041; occurs in epithelial cell; has input daf-16) PMID:22554143

Further genes annotated to more specific terms (19):
- nhr-14 (Nuclear hormone receptor family member nhr-14)
- sma-9 (Transcription factor sma-9)
- adbp-1 (Adr-2-binding protein 1)
- ulp-4 (Ubiquitin-like protease 4)
- ufd-1 (Ubiquitin fusion degradation protein 1 homolog)
- fsn-1 (F-box/SPRY domain-containing protein 1)
- daf-28 (uncharacterized protein)
- lab-1 (Long arms of the bivalent protein 1)
- daf-2 (Insulin-like receptor subunit beta;Protein kinase domain-containing protein;receptor protein-tyrosine kinase)
- plc-1 (1-phosphatidylinositol 4,5-bisphosphate phosphodiesterase epsilon-1;Phosphoinositide phospholipase C)
- wts-1 (Serine/threonine-protein kinase WARTS homolog)
- dkf-1 (Serine/threonine-protein kinase dkf-1)
- zmp-2 (Matrix metalloproteinase-B)
- prmt-1 (Protein arginine N-methyltransferase 1)
- lin-40 (DIOX_N domain-containing protein;ELM2 domain-containing protein)
- npl-4.1 (Nuclear protein localization protein 4 homolog 1)
- pmk-1 (Mitogen-activated protein kinase pmk-1)
- wrm-1 (Armadillo repeat-containing protein wrm-1)
- ftt-2 (14-3-3 domain-containing protein;14-3-3-like protein 2)

Identifier: GO:1900180
Synonyms: regulation of protein localisation to nucleus; regulation of protein localization in cell nucleus; regulation of protein localization in nucleus
Parent terms: is a regulation of protein localization
Regulates: regulates protein localization to nucleus
Child terms with annotated genes: regulation of protein import into nucleus (6); negative regulation of protein localization to nucleus (9); positive regulation of protein localization to nucleus (14)
